Gene list: B Lymphoblastic Leukemia Lymphoma
Species: Homo sapiens
Database: Harmonizome dataset DisGeNET Gene-Disease Associations
Link: https://www.disgenet.org/browser/0/1/0/C2698309
Set type: disease
Association: gene-disease associations curated from genetic association studies
Measurement: genetic association by data aggregation from genome-wide association and other genetic association studies

Genes (7):
ABL1, BCR, CHEK2, KIT, MUTYH, PTPN11, RECQL4
